Organism: Homo sapiens
Source: Alliance of Genome Resources disease annotations
Evidence codes: IAGP association of genotype and phenotype; IEA electronic annotation

Associated genes (1):
- GAS2L2 (growth arrest specific 2 like 2): implicated, IAGP | implicated via orthology, IEA based on Gas2l2 (Mmu)

Disease: primary ciliary dyskinesia 41
A primary ciliary dyskinesia characterized by hyperkinetic ciliary beat patterns, defects in ciliary orientation, chronic sinusitis, otitis media, and bronchiectasis that has material basis in homozygous or compound heterozygous mutation in the GAS2L2 gene on chromosome 17q12.
Identifier: DOID:0111858
Synonyms: CILD41; GAS2L2-RELATED CONDITION
Parent terms: is a autosomal recessive disease; is a primary ciliary dyskinesia
